Organism: Homo sapiens
Source: Rat Genome Database Pathway Ontology annotations
Evidence codes: EXP inferred from experiment

Genes annotated directly: EXP from SMPDB (11):
ATP4A ATP4B CA1 CCKBR CHRM3 CLIC2 GAST HRH2 SLC26A3 SST SSTR4

Pathway: pirenzepine pharmacodynamics pathway
The pathway of pirenzepine-target interaction and of the biochemical or physiological responses to drug.  Genetic variations can cause differences in the response of the organism to the drug.
Identifier: PW:0001884
Parent terms: is a pirenzepine drug pathway
